# Nasopharyngeal Neoplasms

Organism: Rattus norvegicus
Source: Rat Genome Database disease ontology annotations
Evidence codes: ISO sequence orthology

Tumors or cancer of the NASOPHARYNX.

Genes annotated directly (10):
- Ccnd1 (cyclin D1): onset, ISO PMID:18355450
- Ctps1 (CTP synthase 1): ISO PMID:19302751
- Ednra (endothelin receptor type A): ISO from CTD PMID:17032313
- Egfr (epidermal growth factor receptor): ISO from CTD PMID:21786012
- Mecom (MDS1 and EVI1 complex locus): ISO from CTD PMID:20512145
- Mmp2 (matrix metallopeptidase 2): ISO from CTD PMID:17607721
- Rassf2 (Ras association domain family member 2): ISO from CTD PMID:17013896
- Tnfrsf19 (TNF receptor superfamily member 19): ISO from CTD PMID:20512145
- Tp53 (tumor protein p53): ISO from ClinVar PMID:10589545; ISO from GAD PMID:15118671
- Wif1 (Wnt inhibitory factor 1): ISO from CTD PMID:17384664

Further genes annotated to more specific terms (67):
- Arid1a (AT-rich interaction domain 1A)
- Atm (ATM serine/threonine kinase)
- Atr (ATR checkpoint kinase)
- Bcl2 (BCL2, apoptosis regulator)
- Braf (B-Raf proto-oncogene, serine/threonine kinase)
- Brca1 (BRCA1, DNA repair associated)
- Btk (Bruton tyrosine kinase)
- Calr (calreticulin)
- Ccnd2 (cyclin D2)
- Cd163 (CD163 molecule)
- Chrna5 (cholinergic receptor nicotinic alpha 5 subunit)
- Clptm1l (CLPTM1-like)
- Cr2 (complement C3d receptor 2)
- Csf1r (colony stimulating factor 1 receptor)
- Cxcr4 (C-X-C motif chemokine receptor 4)
- Cyp2e1 (cytochrome P450, family 2, subfamily e, polypeptide 1)
- Dab2ip (DAB2 interacting protein)
- Ddr2 (discoidin domain receptor tyrosine kinase 2)
- Efnb2 (ephrin B2)
- Ep300 (EP300 lysine acetyltransferase)
- Erbb3 (erb-b2 receptor tyrosine kinase 3)
- Ezh2 (enhancer of zeste 2 polycomb repressive complex 2 subunit)
- Fgfr4 (fibroblast growth factor receptor 4)
- Flt1 (Fms related receptor tyrosine kinase 1)
- Fosl2 (FOS like 2, AP-1 transcription factor subunit)
- Fubp1 (far upstream element binding protein 1)
- Gpx1 (glutathione peroxidase 1)
- Grin2a (glutamate ionotropic receptor NMDA type subunit 2A)
- Gstm1 (glutathione S-transferase mu 1)
- Jak2 (Janus kinase 2)
- Kdm3a (lysine demethylase 3A)
- Kdr (kinase insert domain receptor)
- Kmt2c (lysine methyltransferase 2C)
- Kmt2d (lysine methyltransferase 2D)
- Map2k4 (mitogen activated protein kinase kinase 4)
- Mapk14 (mitogen activated protein kinase 14)
- Mill1 (MHC I like leukocyte 1)
- Mir132 (microRNA 132)
- Mir154 (microRNA 154)
- Mir196a2 (microRNA 196a-2)
- Mir222 (microRNA 222)
- Mir31 (microRNA 31)
- Mir423 (microRNA 423)
- Mst1r (macrophage stimulating 1 receptor)
- Muc5b (mucin 5B, oligomeric mucus/gel-forming)
- Nos2 (nitric oxide synthase 2)
- Nos3 (nitric oxide synthase 3)
- Pik3ca (phosphatidylinositol-4,5-bisphosphate 3-kinase, catalytic subunit alpha)
- Ppia (peptidylprolyl isomerase A)
- Rac1 (Rac family small GTPase 1)
- Rad52 (RAD52 DNA repair protein)
- Smarca4 (SWI/SNF related BAF chromatin remodeling complex subunit ATPase 4)
- Snrpd1 (small nuclear ribonucleoprotein D1 polypeptide)
- Snrpe (small nuclear ribonucleoprotein polypeptide E)
- Snrpf (small nuclear ribonucleoprotein polypeptide F)
- Snrpg (small nuclear ribonucleoprotein polypeptide G)
- Spen (spen family transcriptional repressor)
- Src (SRC proto-oncogene, non-receptor tyrosine kinase)
- Stat3 (signal transducer and activator of transcription 3)
- Tert (telomerase reverse transcriptase)
- Tet2 (tet methylcytosine dioxygenase 2)
- Tnfaip3 (TNF alpha induced protein 3)
- Trpa1 (transient receptor potential cation channel, subfamily A, member 1)
- Vegfa (vascular endothelial growth factor A)
- Wrap53 (WD repeat containing, antisense to TP53)
- Xpc (XPC complex subunit, DNA damage recognition and repair factor)
- Xrcc1 (X-ray repair cross complementing 1)

Identifier: DOID:9005207
Synonyms: Nasopharyngeal Neoplasm; nasopharynx neoplasm; nasopharynx neoplasms
Parent terms: is a Pharyngeal Neoplasms; is a nasopharyngeal disease
Child terms with annotated genes: nasopharynx carcinoma (68)
